posterior postalar bristle
Drosophila melanogaster, FlyBase phenotype annotations (phenotypic class, or the anatomical structure affected)

Posterior-most of the two postalar bristles.

Identifier: FBbt:00004311
Synonyms: pPA
Parent terms: is a postalar bristle

Genes whose perturbation gives this phenotype (10):
- ac (achaete): ac<3B> PMID:10207068
- C62 (C62): C62<C62> PMID:1627479
- Chi (Chip): Chi<E> PMID:11090617
- CtBP (C-terminal Binding Protein): CtBP<03463> (pharate adult stage, increased number) PMID:18992810; CtBP<87De-10> (adult stage, somatic clone, increased number) PMID:18992810
- frc (fringe connection): frc<NP0297> PMID:11533661
- H (Hairless): H<11>
- N (Notch): N<Ax-M1> PMID:15703278
- pad (poils au dos): pad<1> (female, increased number) PMID:16216235
- sc (scute): sc<260-15> PMID:10207068; sc<4> PMID:10207068; sc<M6> PMID:7649474; 7 more
- wg (wingless): wg<17en40cP1> PMID:8223270; wg<l-12> PMID:8223270; wg<l-17> PMID:8223270
